# beta-galactosidase complex

Organism: Arabidopsis thaliana
Source: Gene Ontology annotations
Aspect: cellular component
Evidence codes: IEA electronic annotation

A protein complex that possesses beta-galactosidase activity, i.e. catalyzes the hydrolysis of terminal non-reducing beta-D-galactose residues in beta-D-galactosides. In E. coli, the complex is a homotetramer; dimeric and hexameric beta-galactosidase complexes have been observed in other species.

Genes annotated directly (1):
- AT3G54440 (glycoside hydrolase family 2 protein): part of, IEA

Identifier: GO:0009341
Parent terms: is a catalytic complex
